# histone H2AXY142 phosphatase activity

Organism: Macaca mulatta
Source: Gene Ontology annotations
Aspect: molecular function
Evidence codes: IEA electronic annotation

Catalysis of the reaction: histone H2AX tyrosine phosphate (position 142) + H2O = histone H2AX tyrosine (position 142) + phosphate.

Genes annotated directly (3):
- EYA1 (EYA transcriptional coactivator and phosphatase 1): enables, IEA
- EYA2 (EYA transcriptional coactivator and phosphatase 2): enables, IEA
- EYA3 (EYA transcriptional coactivator and phosphatase 3): enables, IEA

Identifier: GO:0140793
Synonyms: histone H2-Y142 phosphatase activity; histone tyrosine phosphatase activity (H2-Y142 specific)
Parent terms: is a histone phosphatase activity
